GeneRIF Biological Term Annotations
Organism: Homo sapiens
Source: Harmonizome
Statements describing functions of genes distilled from biomedical publications

ATF3, CYP3A4, TNFRSF10B, TNFSF10, TP53 (ccb)
AKT1, IGF1 (igfiakt)
LY96, TLR4 (dendrimer)
CCL18, CHIT1, PLIN2 (lipidladen)
MDM4, MIR191, TP53 (rs4245739)
OXTR, RABEP1, RABGEF1 (rab4rab5)
CD1A, CD1E, FAS, IGH (antiganglioside)
BTRC, SP1 (osucg12)
ATP5F1B, G3BP1 (betaf1)
CHEK2, TP53, TTK (ttkhmps1)
KLF2, MIR143, MIR145 (klf2transduced)
KIAA1328, SMC3 (smc1smc3)
F2, F2R, F2RL1, F3, F7 (tfindependent)
AURKB, BIRC5, CDCA2, HASPIN, PPA1 (h3t3ph)
KCNMA1, TBXA2R (transinhibition)
BMI1, MYB (cmybbmi1)
BAALC, VEGFA, VEGFC (cnsl)
IL13, IL4, IL5 (americanus)
CRISP3, ERBB2, SPRY1 (csncer)
BCL2L1, DKK1, ROMO1, TNF (romo1)
GHRL, IL6, TNF (acyanotic)
HIF1A, VEGFA (neomembrane)
APP, B2M, CA2, CRABP2, SMOX (protonated)
CAMK2A, GRIN2B (ca2calmodulinindependent)
HS6ST1, HS6ST2 (isologues)
INSM1, NEUROD1 (neurod1e47)
PTGS2, VEGFA (jianpi)
MYH10, MYH9 (nmm)
ANGPT2, VEGFA (vegfang)
AKT1, ITCH, NDFIP1, NDFIP2, PTEN (ndfip2; Nedd4 family interacting protein 2.  (NCBI Entrez Gene Database, 54602))
